Organism: Mus musculus
Source: miEAA, NPInter mature

microRNAs (3):
- mmu-miR-384-3p
- mmu-miR-466l-3p
- mmu-miR-1197-3p

microRNA set: Lats1
